# octanol chemotaxis hypersensitive

Organism: Caenorhabditis elegans
Source: WormBase phenotype annotations

Animals execute a response, via directed movement to octanol at a lower concentration or shorter exposure time compared to control. In C. elegans, animals avoid octanol.

Genes whose perturbation gives this phenotype (4):
- cat-2 (Biopterin-dependent aromatic amino acid hydroxylase family profile domain-containing protein;Tyrosine 3-monooxygenase): (allele) WBPaper00028963
- egl-4 (cGMP-dependent protein kinase;cGMP-dependent protein kinase egl-4): (allele) WBPaper00043948
- scc-2 (Nipped-B-like protein scc-2): (allele) WBPaper00028963
- egli-1 (Transmembrane protein 41 homolog): (allele) WBPaper00058949

Identifier: WBPhenotype:0001437
Parent terms: is a octanol chemotaxis variant
